Organism: Homo sapiens
Source: miEAA, miRTarBase mature

microRNAs (11):
- hsa-miR-1224-3p
- hsa-miR-1260a
- hsa-miR-1260b
- hsa-miR-188-3p
- hsa-miR-3156-3p
- hsa-miR-3918
- hsa-miR-4297
- hsa-miR-4512
- hsa-miR-5581-5p
- hsa-miR-5591-3p
- hsa-miR-6734-3p

microRNA set: LMX1B
